Organism: Saccharomyces cerevisiae S288C
Source: Gene Ontology annotations
Aspect: biological process
Evidence codes: IDA direct assay

Genes annotated directly (2):
- CDC28 (cyclin-dependent serine/threonine-protein kinase CDC28): involved in, IDA (has input RLF2) PMID:25602519
- SGF73 (deubiquitination module subunit SGF73): involved in, IDA PMID:31165730

GO term: regulation of protein localization to chromatin
Any process that modulates the frequency, rate or extent of protein localization to chromatin.
Identifier: GO:1905634
Synonyms: regulation of protein localisation to chromatin
Parent terms: is a regulation of protein localization
Regulates: regulates protein localization to chromatin
